GO term: negative regulation of inositol biosynthetic process
Species: Saccharomyces cerevisiae S288C
Database: Gene Ontology annotations
Description: Any process that stops, prevents or reduces the frequency, rate or extent of inositol biosynthetic process.
Identifier: GO:1900089
Synonyms: down regulation of inositol anabolism; down regulation of inositol biosynthesis; down regulation of inositol biosynthetic process; down regulation of inositol formation; down regulation of inositol synthesis; down regulation of vitamin Bh biosynthesis
Parent terms: is a regulation of inositol biosynthetic process; is a negative regulation of alcohol biosynthetic process
Regulates: negatively regulates inositol biosynthetic process
Aspect: biological process
Evidence codes: IMP mutant phenotype

Genes annotated directly (2):
- DEP1 (Rpd3L histone deacetylase complex subunit DEP1): involved in, IMP PMID:8056324
- UME6 (DNA-binding transcriptional regulator UME6): involved in, IMP PMID:8614637
